Organism: Caenorhabditis briggsae
Source: WormBase anatomy annotations

Genes expressed here (1):
- Cbr-catp-1 (Protein CBR-CATP-1): WBPaper00029059

Structure: hyp5
Cylindrical hypodermal syncytium in head
Identifier: WBbt:0004685
Parent terms: is a hypodermal cell; is a syncytium; part of anterior hypodermis
